Imipramine hydrochloride
Homo sapiens, DSigDB

Evidence: approved drug, ChEMBL activity

Targets (4):
- APEX1 (apurinic/apyrimidinic endodeoxyribonuclease 1): Potency 11220.2 nM
- KCNH2 (potassium voltage-gated channel subfamily H member 2): Potency 11220.2 nM
- NR1H4 (nuclear receptor subfamily 1 group H member 4): Potency 44668.4 nM
- RXRA (retinoid X receptor alpha): Potency 14125.4 nM
